Organism: Homo sapiens
Source: DSigDB
Evidence: PubChem bioassay activity

Targets (4):
- PPARG (peroxisome proliferator activated receptor gamma): Potency 30.4878 uM
- AR (androgen receptor): AR Potency (uM) 40.8562 uM; Potency 48.3199 uM
- ESR1 (estrogen receptor 1): Potency 0.4365 uM; Potency 8.5209 uM; Potency 17.2289 uM; Potency 21.5837 uM
- NFE2L2 (NFE2 like bZIP transcription factor 2): Potency 21.6899 uM; Ratio Potency (uM) 22.9752 uM; Potency 53.7632 uM; Ratio Potency (uM) 53.7632 uM

Compound: 4-Phenylphenol
